nuclear pore organization
Dictyostelium discoideum, Gene Ontology annotations

A process that is carried out at the cellular level which results in the assembly, arrangement of constituent parts, or disassembly of the nuclear pore.

Identifier: GO:0006999
Synonyms: nuclear pore organisation
Parent terms: is a nucleus organization; is a protein-containing complex organization
Child terms with annotated genes: nuclear pore complex assembly (1)
Aspect: biological process
Evidence codes: IBA biological aspect of ancestor

Genes annotated directly: involved in, IBA (6):
nup54 DDB_G0276109 DDB_G0273285 DDB_G0273795 DDB_G0268246 DDB_G0279045

Further genes annotated to more specific terms (1):
- nup98 (hypothetical protein)
